DNA topological change
Aspergillus nidulans FGSC A4, Gene Ontology annotations

The process in which a transformation is induced in the topological structure of a double-stranded DNA helix, resulting in a change in linking number.

Identifier: GO:0006265
Parent terms: is a DNA metabolic process; is a DNA conformation change
Aspect: biological process
Evidence codes: IBA biological aspect of ancestor; IDA direct assay; IEA electronic annotation; ISS sequence or structural similarity

Genes annotated directly (3):
- ANIA_04555 (DNA topoisomerase 3): involved in, IBA; IEA
- ANIA_00253 (DNA topoisomerase 1): involved in, IBA; IEA | acts upstream of or within, IDA PMID:9174366
- ANIA_05406 (DNA topoisomerase 2): involved in, IEA | acts upstream of or within, ISS PMID:10452949
